# nucleoside transmembrane transport

Organism: Escherichia coli K-12
Source: Gene Ontology annotations
Aspect: biological process
Evidence codes: IBA biological aspect of ancestor; IDA direct assay; IEA electronic annotation; IMP mutant phenotype

The directed movement of nucleoside across a membrane.

Genes annotated directly (7):
- nupC (nucleoside:H(+) symporter NupC): acts upstream of or within, IMP PMID:374403 | involved in, IDA PMID:374403; IEA; IBA
- nupG (nucleoside:H(+) symporter NupG): acts upstream of or within, IDA PMID:15513740 | involved in, IEA
- nupX (putative nucleoside transporter): involved in, IEA; IBA
- psuT (putative pseudouridine transporter): involved in, IEA; IBA
- tsx (nucleoside-specific channel-forming protein Tsx): involved in, IEA
- xapB (xanthosine:H(+) symporter XapB): involved in, IEA
- yegT (putative transporter YegT): involved in, IEA

Further genes annotated to more specific terms (2):
- nepI (purine ribonucleoside exporter)
- punC (purine nucleoside transporter PunC)

Identifier: GO:1901642
Synonyms: nucleoside membrane transport
Parent terms: is a nucleoside transport; is a transmembrane transport
Child terms with annotated genes: purine nucleoside transmembrane transport (3); uridine transmembrane transport (4)
